L-arginine import across plasma membrane
Rattus norvegicus, Gene Ontology annotations

The directed movement of L-arginine from outside of a cell, across the plasma membrane and into the cytosol.

Identifier: GO:0097638
Synonyms: L-arginine import into cell
Parent terms: is a amino acid import across plasma membrane; is a L-arginine transmembrane transport
Aspect: biological process
Evidence codes: IBA biological aspect of ancestor; IMP mutant phenotype; ISO sequence orthology

Genes annotated directly (5):
- Slc7a1 (solute carrier family 7 member 1): involved in, IMP (occurs in retinal blood vessel endothelial cell) PMID:19712052; IBA
- Slc22a2 (solute carrier family 22 member 2): involved in, ISO
- Slc47a1 (solute carrier family 47 member 1): involved in, ISO
- Slc7a3 (solute carrier family 7 member 3): involved in, ISO
- Slc7a2 (solute carrier family 7 member 2): acts upstream of or within, ISO | involved in, IBA; ISO
